Set: HT-1376
Species: Homo sapiens
Database: Enrichr library DepMap WG CRISPR Screens Broad CellLines 2019
Set type: genes whose CRISPR knockout reduces the fitness of a cancer cell line
Resource: https://depmap.org/

Genes (284):
MTRF1L, TIMMDC1, ZNF843, DEXI, SLBP, TCF19, MTG1, H2AC17, UMPS, CIBAR2, AEBP1, COX4I1, STAMBP, OSBP, TP63, TVP23A, AMFR, DNM1, ZNF816, PCNX3, USH1G, KRTAP4-7, ELOVL1, CEP55, ATXN10,
CBLN1, HNRNPA2B1, HLA-G, FOXN4, H2AC14, PPP2R2A, C6orf15, MRPL47, ARL13B, CLDN19, TRIM49C, CCR5, DTX2, LCN10, DPPA5, COA3, KRT17, PDZK1IP1, ACHE, PDS5A, KMT2B, ZFP36L1, SLC9D1, COX6A1, PRSS50,
IRS2, CDC42SE1, TMEM242, POLR1G, BBS9, HNRNPCL1, DHX30, CHAMP1, ALX3, E2F3, CIAO2A, LAMTOR1, ZC3H7A, ZBTB7B, OR2A25, PTCD1, CDKAL1, WHAMM, SOX10, H2BC15, CPNE6, RRAGA, PPP1R14B, FOXL2, MTRNR2L1,
PPARG, CHST4, BRD8, PPME1, TSC22D2, SOX15, AGPAT2, DAZAP2, SAP130, CEACAM6, DDN, VPS72, SAMD4B, SULT1A4, MAG, CA7, STX4, GUCA2A, JUN, OR10C1, RSAD1, HNRNPA0, TBC1D16, ZBTB7A, SIVA1,
COX19, RFK, KHDRBS1, CDH1, CAMLG, COG6, NBPF15, ZFP57, ST20, GPATCH1, ZNF747, UPF3A, GATA3, RIF1, MICB, TIE1, RHPN1, CA5A, RBM34, PGPEP1, TMEM240, EXOC2, COX6B1, CHTF18, PIPOX,
NFATC2IP, GPX2, MEN1, SLC4A1AP, MT2A, KMT2A, ZNRD2, INS, RPL26L1, DTHD1, YAP1, PFAS, NDUFS8, OR2A1, RREB1, C17orf75, RITA1, GCSH, ATF1, DCPS, GRK2, ODAD1, EFR3A, NPIPA5, NOA1,
PRPF39, EGFR, COQ9, BRIP1, ABCG1, ALG12, LMO4, API5, TP53I3, CS, SOX4, GGT1, MRPL22, MARCKS, STT3A, CEP152, ZFYVE19, ZNF414, COX6A2, ACOT12, ID4, PAICS, KRTAP10-9, PEF1, ZNF629,
LYRM2, C19orf38, SNRPB2, KXD1, KAT14, TRIT1, NPIPB6, MINDY1, OR7G2, DDX39B, ZNF133, DARS2, WDR48, CFB, ARHGEF7, NFAT5, NDUFB7, H2AC16, TPM4, LIMD1, IPO5, ADAT3, RHOA, NDUFV2, SPACA7,
MYB, ARID1B, SUZ12, VPS36, PAQR3, CDH5, RPUSD3, DDX19B, SGPP1, H2BC10, MARCHF5, TEAD3, UTP6, ARHGAP23, H2AC18, OXA1L, ZNF780B, CCDC30, NDUFB9, YWHAZ, LIMS1, BPTF, SPTSSA, CTBP2, GPAT2,
RPIA, CD2BP2, KIF13A, ARID3A, SDHAF1, H2BC3, CST3, PFDN4, RAB10, PARN, ZNF506, BIRC8, PSPC1, GGN, RRAGC, QRICH1, KIF22, ATP5PB, ZZZ3, CWC25, ENKD1, FIS1, H3C10, SNRPA, TBP,
GOLGA6L6, BRD2, ASF1B, RAB7A, TLCD1, DPF2, FDX1, ATP5MG, H4C12, BOLA2, EML2-AS1, MRPL51, NDUFS1, WDR88, USE1, GJD4, SMARCA5, ZNF728, KRTAP5-9, ESPN, TNPO1, MRPS28, DPPA2, PAK2, JUNB,
FAM219A, NDUFC2, TEKT5, IMPDH1, IER3, XTBD1, PTGER4, FLOT1, OST4
